Gene set: cell-cell junction organization
Species: Homo sapiens
Database: Harmonizome dataset GO Biological Process Annotations 2025
Description: A process that is carried out at the cellular level which results in the assembly, arrangement of constituent parts, or disassembly of a cell-cell junction. A cell-cell junction is a specialized region of connection between two cells. (Gene Ontology, GO_0045216)
Link: http://amigo.geneontology.org/amigo/term/GO:0045216
Set type: biological process
Association: gene-biological process associations from curated gene annotations
Measurement: association by literature curation

Genes (67):
AJM1, AMOT, CD177, CDH10, CDH11, CDH12, CDH13, CDH15, CDH17, CDH18, CDH19, CDH2, CDH20, CDH22, CDH24, CDH26, CDH4, CDH5, CDH6, CDH8, CDH9, CDHR3, CLDN1, CLDN18, CLDN3,
CLDN5, CSF1R, CSK, CXADR, DSG1, DSG2, DSPP, F2R, F2RL1, FLCN, FSCN1, FZR1, GJA4, GJD3, KIRREL1, LIM2, LIMS1, LIMS2, MARVELD2, MARVELD3, MYADM, NLGN2, NLGN4X, OCLN, PARD6A,
PARD6B, PKHD1, PKP2, PKP3, PKP4, PRKCI, PRTN3, SMAD3, TGFB1, TGFB2, TGFB3, TJP1, TJP2, TJP3, TLN1, TLN2, TRPV4
